# congenital disorder of glycosylation type IIa

Organism: Rattus norvegicus
Source: Alliance of Genome Resources disease annotations
Evidence codes: IEA electronic annotation

A congenital disorder of glycosylation type II that has material basis in an autosomal recessive mutation of the MGAT2 gene on chromosome 14q21.3.

Associated genes (1):
- Mgat2 (alpha-1,6-mannosyl-glycoprotein 2-beta-N-acetylglucosaminyltransferase): implicated via orthology, IEA based on MGAT2 (Hsa), Mgat2 (Mmu)

Identifier: DOID:0070253
Synonyms: Alkuraya syndrome; carbohydrate-deficient glycoprotein syndrome, type 2; carbohydrate-deficient glycoprotein syndrome, type II; CDG2A; CDG IIA; CDGIIA
Parent terms: is a congenital disorder of glycosylation type II; is a autosomal recessive disease; is a Metabolic Bone Diseases
